Organism: Homo sapiens
Source: Rat Genome Database disease ontology annotations
Evidence codes: EXP inferred from experiment; IAGP association of genotype and phenotype; ISS sequence or structural similarity

Genes annotated directly (1):
- ABCB1 (ATP binding cassette subfamily B member 1): EXP from CTD; IAGP from ClinVar; IAGP from OMIM; 5 more

Disease: inflammatory bowel disease 13
An inflammatory bowel disease that has material basis in variation in the ABCB1 gene on chromosome 7q21.1.
Identifier: DOID:0110893
Synonyms: ABCB1-RELATED CONDITION; IBD13
Parent terms: is a monogenic disease; is a inflammatory bowel disease
